# abnormal uterine cervix epithelium morphology

Organism: Mus musculus
Source: Mouse Genome Informatics, Mammalian Phenotype annotations of single-gene genotypes

any structural anomaly of the epithelial layer of the cervix

Genes whose perturbation gives this phenotype (1):
- Trp63 (transformation related protein 63): Trp63<tm1Fmc>/Trp63<tm1Fmc> PMID:10227294; Trp63<tm2Brd>/Trp63<+> PMID:16107615

Further genes annotated to more specific terms (1):
Brca1

Identifier: MP:0001137
Parent terms: is a abnormal uterine cervix morphology
Child terms with annotated genes: abnormal uterine cervix squamous epithelium morphology (1)
